Gene list: Lyme Arthritis
Species: Homo sapiens
Database: Enrichr library DisGeNET
Set type: genes associated with a disease
Resource: https://www.disgenet.org

Genes (23):
- CXCL8 (C-X-C motif chemokine ligand 8)
- TLR1 (toll like receptor 1)
- SLCO6A1 (solute carrier organic anion transporter family member 6A1)
- HLA-DRB1 (major histocompatibility complex, class II, DR beta 1)
- TRBV20OR9-2 (T cell receptor beta variable 20/OR9-2 (non-functional))
- ADAMTS3 (ADAM metallopeptidase with thrombospondin type 1 motif 3)
- IL10 (interleukin 10)
- RBM45 (RNA binding motif protein 45)
- IL17A (interleukin 17A)
- HPGDS (hematopoietic prostaglandin D synthase)
- ACAN (aggrecan)
- ITGAL (integrin subunit alpha L)
- TLR2 (toll like receptor 2)
- HSPA4 (heat shock protein family A (Hsp70) member 4)
- MMP10 (matrix metallopeptidase 10)
- WDR11 (WD repeat domain 11)
- CD28 (CD28 molecule)
- MAP2K1 (mitogen-activated protein kinase kinase 1)
- IL11 (interleukin 11)
- ADAMTS4 (ADAM metallopeptidase with thrombospondin type 1 motif 4)
- GSTK1 (glutathione S-transferase kappa 1)
- ITGB2 (integrin subunit beta 2)
- ALOX5 (arachidonate 5-lipoxygenase)
